# PMC7498599-41467 2020 18508 MOESM11 ESM.xlsx-ICM CTCF-Unnamed 1 CTCF

Organism: Homo sapiens
Source: Enrichr library Rummagene transcription factors
Set type: gene sets mined from supplementary tables of open-access papers
Resource: https://rummagene.com/

Genes (1277):
NQO2, CTBP2, OLFML3, RBPMS2, PSG3, UGGT2, CA11, TLCD3B, NAB1, AGFG1, CDYL, CCNE2, TMEM170A, LRRFIP2, MRM1, TMEM43, CCNJ, PSG1, SH3BGRL3, RBP1, ASIC1, ABLIM3, NXNL2, CHD1L, MEX3B,
RHOBTB1, KPNA7, ARHGAP21, RXFP3, ARL4A, PJVK, PAM16, MRPL53, NDUFA10, RPS24, PDE2A, CAMK2N2, GPX7, PSMD6, ACCS, FBXO11, IGSF9, CDK14, PFDN5, DCAF17, HNRNPA1, LPIN2, SNAPC2, RFFL, NKX2-5,
C1QC, MICU3, DCTN1, WDR41, MAP1A, AQP7B, MYLK, HARBI1, MRFAP1, ECHDC2, SORL1, BZW1, FERMT3, CCIN, TBC1D4, ZMYND15, IMP4, DDX59, GRB10, CACNB2, DDX20, PPP1R3B, BICC1, KCNMB3, ALOXE3,
SLIRP, AKAP12, ARHGAP29, DNMT3B, NDUFB2, CELF1, UBE2D3, MISP3, GUSB, KDM7A, NAB2, AIMP2, UBTD2, CGN, NRIP3, PMS2, PLEKHM3, NR4A1, EEF1AKMT3, TBC1D2, ANKRD13B, TMEM51, GPC1, DNAH2, NEGR1,
WDR6, PSMC6, TP53, PLOD2, IL17RC, EPB41L2, URGCP, NPTX2, MTF1, MET, PM20D1, SLC35E2B, SNRPD2, TRIL, SLC9A5, CRHR2, VPS36, ATP2C1, MED20, HNRNPA1L2, FREM2, PLPP5, ABHD8, DYRK3, NOB1,
CITED1, PDIA5, KBTBD4, UBE2R2, CLTB, REL, KCNB1, TCEANC2, PPT2, ARL14EPL, ARHGEF17, DHRS4, STK39, BHLHE23, CA2, CSK, NFKBIL1, NRBP1, RDX, MYOZ1, FGF18, CLIC3, NREP, CDC42EP2, HARS1,
MEAF6, UGDH, RAB3IP, PLEC, IER2, NUP50, TTYH1, STRN, CYS1, ABCB8, KHSRP, PPAN-P2RY11, SGCE, LYPD3, SH3GLB1, RAF1, KCTD7, KRT1, MAT2B, CD2BP2, KIDINS220, ELOVL5, ZPBP, UCP2, RNF2,
FOXRED1, ACHE, ADAM15, BAZ2A, FBXO33, ASH2L, CDC42BPG, SPRY1, HDAC10, CACNA1H, LRATD2, CADM1, TRIM34, AMIGO2, NID1, COX14, NHERF1, HUNK, ATOSA, ABCA7, ALDOA, KLF16, RASEF, ECD, UTP3,
PCSK2, LMX1A, NOP14, ABCA4, RPP14, TMEM44, COX15, DNAJC5, FAM149B1, MTUS1, SYT2, HHIP, METTL25, TACC1, ARF1, TASOR, C2CD5, KATNBL1, PPIP5K2, CLDN10, ATP5F1D, MCM5, RPL10A, NRAP, ITPR2,
INTS10, SMARCD3, MED13, ZNF182, PHLDB3, TCAF2, TAFA5, HMGA2, TADA2B, HCFC1, LIPG, SLC35E2A, FAM241B, CFAP184, DHRS4L1, B4GALT6, ERC1, SLC38A10, GALR3, SLC26A4, CDK9, KIF16B, CYP24A1, FAM50A, GCG,
CEACAM5, PPIB, ERICH6, ATP6V0D2, TRIM67, UAP1, RAB3A, TRIQK, TMEM268, WFIKKN2, DCAF15, SNTB2, PUM2, BIRC6, ANO9, P2RX4, PAPOLG, NEO1, ATP6V0A1, PPA2, PRDM13, ZNF335, TRARG1, JAZF1, EGLN1,
SUGP1, REV1, DNAJC11, TMEM242, TRIM21, MCM10, GSAP, LSR, PIGC, MOK, HNRNPH3, HAUS4, MTMR3, ENOX2, DNASE2, TMPO, TMPRSS12, PCED1B, CPPED1, HCN3, GANAB, WHRN, CYB561D1, SLC35B1, ZNF48,
TMEM59, ATP2B1, SMG8, NOP53, KAT5, BYSL, SLC7A8, PLK3, ZNF341, ALKBH1, MYH11, EDN3, BORCS5, ARTN, TMEM231, RCOR2, MST1L, SRPRA, RIC8A, MPDU1, LFNG, RAI1, ZSWIM8, ZNF574, ENPP2,
NAA20, RAB20, ATP6V1G2, UVSSA, PDE5A, POM121L2, BEND7, CUX2, RABGGTA, FIG4, EEF1E1, STAC, NFU1, ATP8B1, GABRA4, CCDC126, CEACAM1, PKNOX1, HOXA5, TIMM50, ANKRD50, PABPC4, INPP1, GIN1, SPAG4,
RP9, FGD6, USF2, MC1R, ZNF740, TANK, DKK1, SLC35B2, THRB, CD164, KNOP1, GPHN, PCNX1, CLN6, ARMC5, NDC1, RUVBL1, DNM2, RPL7L1, RNLS, RDH16, GHR, ADAMTSL4, MRPL34, VWC2L,
SLC35H1, TOR2A, ZMYM4, SUPT16H, TRNT1, AKTIP, G3BP1, SAMD4A, DNAH17, ABHD11, HDAC11, SOCS3, BET1L, KCNA3, SMUG1, RTN4R, MYO1B, PILRB, AMER2, IZUMO1, IL1RAP, NDFIP2, FAM3C, KAT2A, TMEM240,
KIAA0408, MEGF10, NDUFC1, CTF1, MAIP1, STX18, ZNF667, RNF214, CWF19L1, GLRX2, ASB16, TERF2IP, ZNF248, RAP1GAP2, ADAM8, SLC25A39, MOCOS, TSSK3, HNRNPA1L3, ARHGEF3, CEP135, DIPK2A, RBMS3, SUOX, AMMECR1L,
LSG1, TPD52L2, ACVR1B, CYP2S1, DBF4, COXFA4L2, DTWD1, RIPPLY2, ANTXR1, WRAP53, PROSER2, FADS3, KCNIP3, COX6A1, FAM171A2, NCOR1, RPL26L1, RDM1, PCP4, TRIM52, RTN4RL2, C1QL3, TWSG1, SLC30A1, RAD52,
CBY2, CBFA2T3, ZMYM2, FAM229A, NKAIN1, ARHGEF40, METTL8, ZFP28, PTPRK, EOMES, RFC4, KHDRBS1, ALAD, ANKRD12, PKN3, SBF1, JUN, CDS1, KANSL1, UNC119B, PCSK7, DPP3, NEK8, GLTP, CAPN5,
GIT1, IKBIP, ADRA1D, UBL5, MUS81, ENPP4, CD14, AHCYL2, TRMO, TIMM44, PRICKLE1, BAZ1A, RGP1, HMX1, MATCAP1, PNPLA2, SPR, RASSF5, MROH1, SLC36A1, SOAT2, KRAS, TLCD1, SSH2, FIS1,
ABI1, ILF2, ZDHHC1, HS3ST3A1, NFATC3, C1QBP, WDR82, RAB33B, MLST8, PLPP1, DRD1, QPCTL, LCP1, ZNF438, RFX5, SHB, RSBN1L, PHC1, ASTN2, PUS7, PXN, ATPAF1, C2CD4D, NFKBIE, PEG3,
TKFC, KIF26A, KCND2, HPS3, NSDHL, MTMR7, GTF2IRD1, AP5B1, FAAH, EDNRA, DHRS4L2, ZC3H15, MST1, ZNF446, YBX2, ZNF385A, EXOSC3, DHX32, EHD3, PCIF1, NFKB2, COX4I2, GALR1, ASF1B, WWC1,
EIF3G, IFFO2, CHSY3, OCRL, SLC27A2, KCNH4, NADSYN1, UBE2Q2, NARS1, N4BP2L2, TRAPPC10, NRP1, F2R, PDE6D, MAPK4, BNIP1, NLE1, PHF1, MRPS24, RHOBTB3, SLC7A7, EPHA4, GLUD2, INTS1, SAP25,
CAV1, SAAL1, MOSMO, C1QL4, CRYBA2, TBKBP1, STK38, TMOD1, LUC7L3, PTPN3, ITFG2, RNF215, MICAL1, PPM1J, SYNGR2, RPL36, GNG3, POMGNT1, KCNC4, RNF14, NHSL1, HYI, KAT6B, RELB, TEX10,
ITPK1, UBA3, CTNNBIP1, SRCIN1, SSBP4, HEMK1, PIGO, KDM5A, PRKRA, SPOCD1, NUCKS1, DIO3, GALE, TRIM28, SP1, TM7SF2, SLC16A11, ZBTB39, VWCE, PDIA4, TOX, ANKRD6, FKBP1C, PLXNC1, HENMT1,
BANP, THBS1, SNX15, KIF22, NSUN3, CD47, PPARA, CRHR1, PRKAG2, UBA1, DUSP23, CHORDC1, MCFD2, DNPH1, PIGL, FGFR3, BASP1, WDFY2, POC1B, WDR87, SPATA2L, SH2D4A, NR6A1, DHX30, CBLL2,
LINGO1, TSLIG3C, EHBP1L1, ZNF3, ELOVL7, PTMA, SP5, JAM2, FOXK1, TBX3, DUOX1, RPS6KA4, KIF2B, ZDHHC14, PLK2, OTULINL, ABCC5, GGT6, PRPF40B, STOX1, NIPAL1, TEF, PIGT, RELL1, RBX1,
VAMP4, DOP1A, BMP1, NCAPG, FBXO22, MIEN1, TMTC2, BROX, ABL1, BOLA3, ABTB3, HEMK2, RTL9, IL19, CC2D1B, RPS23, COL27A1, WNK2, INSM2, PSG4, MTHFS, PSMB9, CSE1L, RIC8B, CBLL1,
HNRNPH1, CCSAP, INTS6, SRRM4, CKAP4, GYS1, RBM12, SERTAD1, TBC1D24, ADRA1A, GFI1, SLC2A13, GOLPH3L, GOSR1, CALML4, GOLGA1, RIT1, FOXA2, BST1, CCDC88C, FAM149A, FAM219B, MAEA, SLC25A22, ARL8B,
KLF14, CDIPT, QRICH2, XXYLT1, ZC3H10, PCGF3, SLC29A2, SRRT, DUS3L, CASK, FXN, VAV3, UBR7, GRK4, MBD1, RPL11, KLHL7, RAP1A, HARS2, CDC37, ZNF521, STARD3NL, IDE, SCMH1, MSL3,
SYPL2, CEACAM7, CDK19, RWDD3, SLC44A4, CCDC183, MARS1, LMAN1, SEC61A2, POLA1, NAMPT, ZZZ3, CUEDC2, MRFAP1L1, DOCK5, BOD1L1, ACP2, SGO1, RHOV, NAA60, RPS9, FHIP1A, MYO1D, UNC13B, CBLN2,
MYOF, TYW5, CFAP251, VPS4A, ELN, SLC22A5, VAMP2, USP47, ATOSB, RMDN2, ODR4, ZPR1, PDHA1, SMIM32, IFT52, CELSR3, TMCC3, TIPARP, PSG9, RUVBL2, NT5DC1, ARHGDIA, SPEF2, PHC3, INSRR,
CYRIB, INPP5E, ZBTB12, CIB2, KMT2B, SEL1L3, CRYBB2, NECTIN2, DMRT3, FFAR3, SRSF9, DELE1, SEMA3C, RASGRF1, TSHR, SHLD2, LXN, ELOB, GINS4, FAM135B, TMF1, DUOXA1, NEMF, NUB1, REX1BD,
RCC1, CEP78, SAMD4B, SEZ6L, SSU72, CCDC42, MEF2A, NINJ1, SOWAHB, CAP1, ESS2, GM2A, FHOD1, NDUFS3, PAPOLA, SCARA5, CALB2, IGF2BP2, RHOC, KIF18B, STX5, STXBP5, TSC22D2, SASH1, GGA1,
MAST3, VGLL2, FAF2, BCKDK, SEC23B, ATP8A2, DHRS13, MAPK3, HS3ST2, NRXN2, SYT8, FLNB, CD99L2, SUCLG2, MELTF, GBX2, ABCF3, ACAA2, EXOSC10, HTR6, ALG5, TRIM37, STXBP3, RCBTB2, TNNC1,
TCHP, CPNE1, FAM199X, POLR3A, CFL1, PLD1, JUP, CCDC59, TOMM20L, HS3ST1, PITPNA, STK24, MYBPC2, MLXIP, MPIG6B, TM2D3, ERICH4, TMEM270, EFCAB12, FANK1, TINAG, ARPC2, IQCK, CISH, MNT,
ZNF397, ZFX, PNMA8A, DEGS2, PLEKHA5, YPEL2, IFT88, CNPPD1, NCBP1, CDH6, NRG1, MRPL17, EPRS1, CENATAC, ZNF212, ROR2, SUSD2, LY6G6C, RAB1C, FBXL17, EP300, LTBP1, LGI4, CHD9, HNRNPUL1,
MAU2, ELOVL2, TICAM1, TREX1, USP12, AXL, LIFR, HAX1, RBM17, PDE12, KCNH1, NR1D2, PDGFD, PKN2, MTERF1, FMNL1, CHCHD4, PLPP4, ITGA9, RPLP2, PRKD1, BPIFC, INPPL1, NALF1, POU2F1,
FHIP2A, DLG5, PANK2, GDI1, GNA14, VEZT, CDPF1, DAB1, KMT5C, LIMK2, LPAR2, CHST7, WDR1, CAPN11, PREP, FKBP1A, REXO1, MMP11, MMP14, GBA2, LPIN3, MAZ, RAB1B, ELP3, FBXO36,
PPM1M, AZI2, CPSF6, LINC02210-CRHR1, TAF1B, PEX7, SRPX, CASZ1, UBP1, GPR3, CMTM4, CYBC1, ARHGEF12, CXCL16, MDP1, COMTD1, PFKFB3, VHL, GKAP1, MARVELD1, TTC9C, DRC8, P3H2, HNRNPLL, ACACA,
INAFM1, FZD4, RETREG2, COPB1, ABRAXAS1, GINM1, ARPC3, CTDSPL2, TTYH2, KLC3, FLAD1, PHF19, ACAD11, ONECUT3, GUCY2D, SLC30A9, AGAP2, CEACAM6, PAQR9, S100B, DENND5A, ATG2A, NOTUM, MTHFD1L, RPIA,
SNX30, SCAI, CAPRIN2, RAB5IF, CCDC102A, SLC22A23, CUTC, RPL13, ANKRD34C, PPIP5K1, IFNGR1, FBXO3, BCL6B, NTN1, SH2B3, NEIL2, TRAM1, ILDR1, MGRN1, ABR, LAT2, GON7, QPCT, IDH1, AQP7,
FKBP10, APBA1, PSG7, SOCS2, GPC5, UNC5C, SNX19, AIDA, ARHGEF38, FAM76A, CHST9, F3, IL12B, CSAD, ARL2, SCAF11, GPBP1, SH3GL1, PSG8, MCPH1, MTG1, GCNT3, BRMS1L, PSMD8, VPS37D,
NSMAF, BCL7A, PRRT1, AMDHD1, RANBP9, MC5R, HEY1, OAT, HFM1, COX20, KIAA1671, KCTD5, TOM1L1, CNTRL, GPR42, TOMM5, BCL7C, CBX5, ZNF582, FBXO4, PKD2, ZNF687, FBXO44, EXOC3L2, RNF7,
CACHD1, VSIG2, DSEL, YARS1, NOL3, HGH1, UBA5, CEP120, PRDM6, TAP1, NETO2, LPGAT1, CIART, PPAN, SAXO1, AMD1, SOCS1, ADAM17, M6PR, NYAP1, KDSR, RPL39, SLC31A2, LRIG2, APH1A,
UBTF, TMEM141, RAB21, IMPA2, COQ10B, PLCD3, EEPD1, FAXC, TMEFF2, PLPP7, ACP7, SMIM20, SEC62, COQ2, JPH1, PHACTR3, GLUD1, RAB26, TCAF2C, RHOT2, VMA22, SHKBP1, NTRK1, MBP, CEMIP2,
MRPL23, OXTR, NOG, SLC39A7, EXOSC8, RNF123, ANKH, PCDH1, SINHCAF, RPL36A, UBALD1, CNNM3, FAIM, FOXS1, PTH2R, SDE2, SRGAP1, RIOX2, CNOT6L, RPL26, MUC1, DMKN, ACBD4, NFYB, RBM7,
LOXL4, SAMD8, ASF1A, SESTD1, NXN, NT5E, TAGLN, FBXL5, MAP4K5, KCTD8, PDZD9, RARRES1, P3H4, TRPC6, RASGEF1C, MSH2, SCCPDH, LAMC3, PIK3R5, LDLRAD4, SLC25A40, ZBTB11, TMEM165, MAP3K21, TAX1BP1,
EPHA10, SHC3, PBX3, ZNF593, ATG13, BRD3, CPNE9, CCDC91, PTPRS, FAM78B, SLC25A38, RHPN1, FGF1, FBXO34, TCFL5, WDR81, BSND, FBXO41, CETN2, TBC1D10B, AQP7P3, CAV2, BRD10, OLFML2A, NCKAP5,
HDHD5, OTX1, LYRM4, SSH3, EXO1, EFNB2, P4HA2, KGD4, MXI1, SLC44A2, RBM15B, CDH2, SOWAHD, TIMM22, CCT4, TPBG, PDGFRL, ZSCAN2, CPNE7, ATF3, MRPL38, NYX, NSFL1C, GLS, SLC22A4,
NIPSNAP2, OLIG2, UQCRC1, HOXC4, CDC42SE2, FANCL, NISCH, MARCHF11, BTBD3, DACT1, SCG3, PACSIN3, PSG6, STK40, APBB2, SLC4A9, HOXD12, TNS1, SOST, NDUFAF3, LYPD1, SERTAD4, REEP3, FGFBP3, HNRNPUL2,
NRTN, GEMIN5

Study: PMC7498599
